GO term: zinc ion transmembrane transporter activity
Species: Mus musculus
Database: Gene Ontology annotations
Description: Enables the transfer of zinc (Zn) ions from one side of a membrane to the other.
Identifier: GO:0005385
Parent terms: is a transition metal ion transmembrane transporter activity
Child terms with annotated genes: zinc efflux transmembrane transporter activity (2); zinc:bicarbonate symporter activity (1); zinc:proton antiporter activity (7)
Aspect: molecular function
Evidence codes: IBA biological aspect of ancestor; IC inferred by curator; IDA direct assay; IEA electronic annotation; IMP mutant phenotype; ISO sequence orthology; ISS sequence or structural similarity; TAS traceable author statement

Genes annotated directly (27):
- Slc11a2 (solute carrier family 11 (proton-coupled divalent metal ion transporters), member 2): enables, ISO
- Slc30a1 (solute carrier family 30 (zinc transporter), member 1): enables, IBA; ISO; IEA; ISO PMID:7882967
- Slc30a10 (solute carrier family 30, member 10): enables, IBA; IEA; ISO
- Slc30a2 (solute carrier family 30 (zinc transporter), member 2): enables, IBA; ISO; IEA
- Slc30a3 (solute carrier family 30 (zinc transporter), member 3): enables, IDA PMID:9990090; TAS; IBA; IEA; 1 more
- Slc30a4 (solute carrier family 30 (zinc transporter), member 4): enables, IDA PMID:9354792; IBA; ISO; IEA
- Slc30a5 (solute carrier family 30 (zinc transporter), member 5): enables, IEA; IBA; ISO; ISO PMID:10330022; 2 more
- Slc30a6 (solute carrier family 30 (zinc transporter), member 6): enables, IDA PMID:11997387; IEA; ISO
- Slc30a7 (solute carrier family 30 (zinc transporter), member 7): enables, IDA PMID:12446736; IDA PMID:17720550; IEA; IBA; 1 more
- Slc30a8 (solute carrier family 30 (zinc transporter), member 8): enables, IMP (part of insulin processing) PMID:19542200; IMP (part of insulin processing; has target start location cytosol; has target end location secretory granule) PMID:19706465; IMP (occurs in secretory granule; occurs in secretory granule membrane) PMID:20424817; TAS; 3 more
- Slc30a9 (solute carrier family 30 (zinc transporter), member 9): enables, ISS; IEA; ISO
- Slc39a1 (solute carrier family 39 (zinc transporter), member 1): enables, IDA PMID:14525987; IBA; IEA; ISO
- Slc39a10 (solute carrier family 39 (zinc transporter), member 10): enables, IMP (occurs in B cell) PMID:25074919; ISS; IBA; IEA; 1 more
- Slc39a11 (solute carrier family 39 (metal ion transporter), member 11): enables, IDA PMID:23643525; IBA; IEA
- Slc39a12 (solute carrier family 39 (zinc transporter), member 12): enables, IDA PMID:23716681; IMP PMID:35065654; IBA
- Slc39a13 (solute carrier family 39 (metal ion transporter), member 13): enables, IC PMID:18985159; ISS; IBA; IEA; 1 more
- Slc39a14 (solute carrier family 39 (zinc transporter), member 14): enables, IDA PMID:16950869; IDA PMID:21653899; IBA; IEA; 1 more
- Slc39a2 (solute carrier family 39 (zinc transporter), member 2): enables, IDA PMID:14525987; IBA; IEA; ISO
- Slc39a3 (solute carrier family 39 (zinc transporter), member 3): enables, IDA PMID:14525987; IMP PMID:35169020; IBA; IEA
- Slc39a4 (solute carrier family 39 (zinc transporter), member 4): enables, IDA PMID:14612438; IDA PMID:12801924; IBA; IEA; 1 more
- Slc39a5 (solute carrier family 39 (metal ion transporter), member 5): enables, IDA PMID:15322118; IMP PMID:24303081; TAS; IBA
- Slc39a6 (solute carrier family 39 (metal ion transporter), member 6): enables, ISS; IBA; IEA; ISO
- Slc39a7 (solute carrier family 39 (zinc transporter), member 7): enables, IDA PMID:15705588; IBA; IEA; ISO
- Slc39a8 (solute carrier family 39 (metal ion transporter), member 8): enables, IBA
- Slc39a9 (solute carrier family 39 (zinc transporter), member 9): enables, ISS; IEA; ISO
- Trpm3 (transient receptor potential cation channel, subfamily M, member 3): enables, IDA PMID:20401728
- Trpm7 (transient receptor potential cation channel, subfamily M, member 7): enables, IDA PMID:28696294

Further genes annotated to more specific terms (1):
Slc11a1
